Organism: Gallus gallus
Source: Gene Ontology annotations
Aspect: molecular function
Evidence codes: IBA biological aspect of ancestor; IEA electronic annotation

Genes annotated directly (3):
- SRD5A2 (steroid 5 alpha-reductase 2): enables, IEA
- HSD17B3 (hydroxysteroid 17-beta dehydrogenase 3): enables, IBA; IEA
- HSD17B12 (hydroxysteroid (17-beta) dehydrogenase 12): enables, IEA

GO term: testosterone dehydrogenase (NADP+) activity
Catalysis of the reaction: NADP+ + testosterone = NADPH + H+ + androst-4-ene-3,17-dione.
Identifier: GO:0047045
Parent terms: is a 17-beta-hydroxysteroid dehydrogenase (NADP+) activity
